Phenotype: cell cycle progression: abnormal (part 2 of 2)
Species: Saccharomyces cerevisiae S288C
Database: Saccharomyces Genome Database phenotype annotations
Description: Progression of cells through the mitotic cell cycle.
Child terms with annotated genes: cell cycle progression: abnormal (phleomycin D1) (1); cell cycle progression: abnormal (quinoxaline) (2); cell cycle progression: abnormal (nocodazole) (1)

Genes whose perturbation gives this phenotype, continued:
- PBS2: overexpression, systematic mutation set, accumulation of cells with a 2C DNA content and an increased percentage of large-budded cells indica PMID:18617996
- PCP1 (rhomboid protease PCP1): overexpression, large-scale survey, greater than 3% shift in cells containing a 1C DNA content, indicative of a G1 phase arrest or delay PMID:11274415
- PDB1: overexpression, large-scale survey, greater than 5% shift in cells containing a 1C DNA content, indicative of a G1 phase arrest or delay PMID:11274415
- PDR17: overexpression, systematic mutation set, accumulation of cells with a 2C DNA content and an increased percentage of large-budded cells indica PMID:18617996
- PDS1: overexpression, large-scale survey, greater than 10% shift in cells containing a 2C DNA content, indicative of a G2 or M phase arrest or PMID:11274415
- PET130: null, classical genetics, delay in onset of mitosis relative to bud emergence; large fraction of cells have a bud and a single PMID:19466415
- PHB1: overexpression, large-scale survey, greater than 3% shift in cells containing a 1C DNA content, indicative of a G1 phase arrest or delay PMID:11274415
- PHO87: overexpression, large-scale survey, greater than 10% shift in cells containing a 1C DNA content, indicative of a G1 phase arrest or dela PMID:11274415
- PMT5: overexpression, systematic mutation set, accumulation of cells with a 2C DNA content and an increased percentage of large-budded cells indica PMID:18617996
- POG1: overexpression, classical genetics, plasmid-based duplication of POG1 alleviates the defect in nutrient-induced cell cycle arrest (incre PMID:41248159
- POM33: overexpression, large-scale survey, greater than 3% shift in cells containing a 2C DNA content, indicative of a G2 or M phase arrest or  PMID:11274415
- PPH21: overexpression, large-scale survey, greater than 10% shift in cells containing a 2C DNA content, indicative of a G2 or M phase arrest or PMID:11274415
- PPZ1: overexpression, large-scale survey, greater than 20% shift in cells containing a 1C DNA content, indicative of a G1 phase arrest or dela PMID:11274415; overexpression, systematic mutation set, accumulation of cells with a 2C DNA content and an increased percentage of large-budded cells indica PMID:18617996
- PRE2: conditional, classical genetics, permissive temperature (30°C), defective nuclear division: accumulation of anucleate and multinucleate cells, and uninucleate cells PMID:8134345
- PRP31: overexpression, systematic mutation set, accumulation of cells with a 2C DNA content and an increased percentage of large-budded cells indica PMID:18617996
- PRR2: overexpression, systematic mutation set, accumulation of cells with a 2C DNA content and an increased percentage of large-budded cells indica PMID:18617996
- PSE1: overexpression, large-scale survey, greater than 5% shift in cells containing a 1C DNA content, indicative of a G1 phase arrest or delay PMID:11274415
- PSF1: conditional, large-scale survey, elevated temperature (37°C) PMID:12768207
- PSF2: conditional, large-scale survey, elevated temperature (37°C) PMID:12768207
- PTR3: overexpression, large-scale survey, greater than 3% shift in cells containing a 2C DNA content, indicative of a G2 or M phase arrest or  PMID:11274415
- RAD2: overexpression, classical genetics, highly overexpressed (~100 copies/cell); cells contain more than 2C DNA content and micronucleation, PMID:20222011
- RAD51: null, classical genetics, decreased proportion of cells in G1 phase and a 3-fold increase of G2/M phase cells PMID:27838435
- RDL2: overexpression, systematic mutation set, accumulation of cells with a 2C DNA content and an increased percentage of large-budded cells indica PMID:18617996
- RFA1: conditional, classical genetics, elevated temperature (37°C), cells arrest with a single large bud containing a single nucleus in the bud neck at 4 hours and DNA  PMID:9539419; overexpression, systematic mutation set, accumulation of cells with a 2C DNA content and an increased percentage of large-budded cells indica PMID:18617996
- RFX1: overexpression, large-scale survey, greater than 5% shift in cells containing a 1C DNA content, indicative of a G1 phase arrest or delay PMID:11274415
- RKR1: null, classical genetics, defect in nutrient-induced cell cycle arrest (increased budding) observed in a percentage of aneuplo PMID:41248159; overexpression, classical genetics, plasmid-based duplication of RKR1 (LTN1) alleviates the defect in nutrient-induced cell cycle arrest PMID:41248159
- RLI1: overexpression, systematic mutation set, accumulation of cells with a 2C DNA content and an increased percentage of large-budded cells indica PMID:18617996
- RML2: overexpression, large-scale survey, greater than 3% shift in cells containing a 1C DNA content, indicative of a G1 phase arrest or delay PMID:11274415
- RNQ1: overexpression, large-scale survey, greater than 5% shift in cells containing a 2C DNA content, indicative of a G2 or M phase arrest or  PMID:11274415
- RNR4: null, classical genetics, delay in onset of mitosis relative to bud emergence; large fraction of cells have a bud and a single PMID:19466415
- ROF1: overexpression, systematic mutation set, accumulation of cells with a 2C DNA content and an increased percentage of large-budded cells indica PMID:18617996
- RPC82: overexpression, systematic mutation set, accumulation of cells with a 2C DNA content and an increased percentage of large-budded cells indica PMID:18617996
- RPG1: overexpression, large-scale survey, greater than 10% shift in cells containing a 1C DNA content, indicative of a G1 phase arrest or dela PMID:11274415
- RPL13B: overexpression, large-scale survey, greater than 5% shift in cells containing a 1C DNA content, indicative of a G1 phase arrest or delay PMID:11274415
- RPL3 (60S ribosomal protein uL3 RPL3): overexpression, large-scale survey, greater than 5% shift in cells containing a 1C DNA content, indicative of a G1 phase arrest or delay PMID:11274415
- RPL4A: overexpression, large-scale survey, greater than 10% shift in cells containing a 1C DNA content, indicative of a G1 phase arrest or dela PMID:11274415
- RPL9A: overexpression, large-scale survey, greater than 3% shift in cells containing a 1C DNA content, indicative of a G1 phase arrest or delay PMID:11274415
- RPS12: overexpression, large-scale survey, greater than 3% shift in cells containing a 1C DNA content, indicative of a G1 phase arrest or delay PMID:11274415
- RPS26B: overexpression, systematic mutation set, accumulation of cells with a 2C DNA content and an increased percentage of large-budded cells indica PMID:18617996
- RPS31: overexpression, large-scale survey, greater than 5% shift in cells containing a 1C DNA content, indicative of a G1 phase arrest or delay PMID:11274415
- RPS7A: overexpression, classical genetics, accumulation of 4C DNA content PMID:16455487
- RQC1: null, classical genetics, defect in nutrient-induced cell cycle arrest (increased budding) observed in a percentage of aneuplo PMID:41248159; overexpression, classical genetics, plasmid-based duplication of RQC1 alleviates the defect in nutrient-induced cell cycle arrest (incre PMID:41248159
- RQC2: null, classical genetics, mutant alleviates the defect in nutrient-induced cell cycle arrest (increased budding) observed in i PMID:41248159; null, classical genetics, null mutant alleviates the defect in nutrient-induced cell cycle arrest (increased budding) observed PMID:41248159
- SAC3: overexpression, large-scale survey, greater than 5% shift in cells containing a 2C DNA content, indicative of a G2 or M phase arrest or  PMID:11274415
- SAN1: overexpression, systematic mutation set, accumulation of cells with a 2C DNA content and an increased percentage of large-budded cells indica PMID:18617996
- SBP1 (Sbp1p): overexpression, large-scale survey, greater than 3% shift in cells containing a 1C DNA content, indicative of a G1 phase arrest or delay PMID:11274415
- SDH1: overexpression, large-scale survey, greater than 5% shift in cells containing a 1C DNA content, indicative of a G1 phase arrest or delay PMID:11274415
- SDS22: overexpression, large-scale survey, greater than 10% shift in cells containing a 2C DNA content, indicative of a G2 or M phase arrest or PMID:11274415
- SEC17: overexpression, large-scale survey, greater than 3% shift in cells containing a 2C DNA content, indicative of a G2 or M phase arrest or  PMID:11274415; overexpression, systematic mutation set, accumulation of cells with a 2C DNA content and an increased percentage of large-budded cells indica PMID:18617996
- SEC4: overexpression, large-scale survey, greater than 5% shift in cells containing a 2C DNA content, indicative of a G2 or M phase arrest or  PMID:11274415
- SED5: overexpression, large-scale survey, greater than 10% shift in cells containing a 2C DNA content, indicative of a G2 or M phase arrest or PMID:11274415
- SET3 (histone-binding protein SET3): overexpression, systematic mutation set, accumulation of cells with a 2C DNA content and an increased percentage of large-budded cells indica PMID:18617996
- SGF73: overexpression, systematic mutation set, accumulation of cells with a 2C DNA content and an increased percentage of large-budded cells indica PMID:18617996
- SGN1: overexpression, systematic mutation set, accumulation of cells with a 2C DNA content and an increased percentage of large-budded cells indica PMID:18617996
- SGT2 (Sgt2p): overexpression, systematic mutation set, accumulation of cells with a 2C DNA content and an increased percentage of large-budded cells indica PMID:18617996
- SHE1: overexpression, systematic mutation set, accumulation of cells with a 2C DNA content and an increased percentage of large-budded cells indica PMID:18617996
- SHO1: overexpression, large-scale survey, greater than 10% shift in cells containing a 2C DNA content, indicative of a G2 or M phase arrest or PMID:11274415
- SHY1: overexpression, large-scale survey, greater than 3% shift in cells containing a 1C DNA content, indicative of a G1 phase arrest or delay PMID:11274415
- SIR2: null, classical genetics, abnormal cell cycle profile PMID:41423278
- SLD2: null, heterozygous diploid PMID:38844751
- SLD3: null, heterozygous diploid PMID:38844751
- SLD5: conditional, large-scale survey, elevated temperature (37°C) PMID:12768207
- SLD7: null, heterozygous diploid PMID:38844751
- SLG1: overexpression, large-scale survey, greater than 10% shift in cells containing a 1C DNA content, indicative of a G1 phase arrest or dela PMID:11274415
- SLI15: overexpression, large-scale survey, greater than 5% shift in cells containing a 2C DNA content, indicative of a G2 or M phase arrest or  PMID:11274415
- SLK19: overexpression, systematic mutation set, accumulation of cells with a 2C DNA content and an increased percentage of large-budded cells indica PMID:18617996
- SLM2 (phosphatidylinositol 4,5-bisphosphate-binding protein): overexpression, classical genetics, accumulation of 4C DNA content PMID:16455487
- SPC2 (signal peptidase complex subunit SPC2): overexpression, systematic mutation set, accumulation of cells with a 2C DNA content and an increased percentage of large-budded cells indica PMID:18617996
- SPC29: overexpression, classical genetics, accumulation of 4C DNA content PMID:16455487
- SPC42 (Spc42p): overexpression, large-scale survey, greater than 10% shift in cells containing a 2C DNA content, indicative of a G2 or M phase arrest or PMID:11274415
- SPC97: overexpression, systematic mutation set, accumulation of cells with a 2C DNA content and an increased percentage of large-budded cells indica PMID:18617996
- SPC98: overexpression, large-scale survey, greater than 10% shift in cells containing a 2C DNA content, indicative of a G2 or M phase arrest or PMID:11274415
- SPO13: overexpression, systematic mutation set, accumulation of cells with a 2C DNA content and an increased percentage of large-budded cells indica PMID:18617996
- SPO77: overexpression, systematic mutation set, accumulation of cells with a 2C DNA content and an increased percentage of large-budded cells indica PMID:18617996
- SPT16: repressible, large-scale survey, abnormal cell cycle FACS profile PMID:16943325
- SQS1: overexpression, large-scale survey, greater than 3% shift in cells containing a 2C DNA content, indicative of a G2 or M phase arrest or  PMID:11274415
- STE12: overexpression, large-scale survey, greater than 3% shift in cells containing a 1C DNA content, indicative of a G1 phase arrest or delay PMID:11274415
- STE4: overexpression, large-scale survey, greater than 20% shift in cells containing a 1C DNA content, indicative of a G1 phase arrest or dela PMID:11274415
- SUB2: overexpression, large-scale survey, greater than 5% shift in cells containing a 1C DNA content, indicative of a G1 phase arrest or delay PMID:11274415
- SUP45: overexpression, large-scale survey, greater than 5% shift in cells containing a 1C DNA content, indicative of a G1 phase arrest or delay PMID:11274415
- SUR7: overexpression, systematic mutation set, accumulation of cells with a 2C DNA content and an increased percentage of large-budded cells indica PMID:18617996
- SVP26: overexpression, large-scale survey, greater than 3% shift in cells containing a 1C DNA content, indicative of a G1 phase arrest or delay PMID:11274415
- TDH3: overexpression, large-scale survey, greater than 3% shift in cells containing a 1C DNA content, indicative of a G1 phase arrest or delay PMID:11274415
- TEA1: overexpression, systematic mutation set, accumulation of cells with a 2C DNA content and an increased percentage of large-budded cells indica PMID:18617996
- TEC1: overexpression, systematic mutation set, accumulation of cells with a 2C DNA content and an increased percentage of large-budded cells indica PMID:18617996
- TEF2: overexpression, large-scale survey, greater than 3% shift in cells containing a 1C DNA content, indicative of a G1 phase arrest or delay PMID:11274415
- TFG2: overexpression, systematic mutation set, accumulation of cells with a 2C DNA content and an increased percentage of large-budded cells indica PMID:18617996
- TIF4631 (translation initiation factor eIF4G): overexpression, large-scale survey, greater than 5% shift in cells containing a 2C DNA content, indicative of a G2 or M phase arrest or  PMID:11274415
- TOM20: overexpression, large-scale survey, greater than 5% shift in cells containing a 1C DNA content, indicative of a G1 phase arrest or delay PMID:11274415
- TOM22: overexpression, large-scale survey, greater than 3% shift in cells containing a 1C DNA content, indicative of a G1 phase arrest or delay PMID:11274415
- TPK1: overexpression, large-scale survey, greater than 20% shift in cells containing a 1C DNA content, indicative of a G1 phase arrest or dela PMID:11274415
- TPK2: overexpression, large-scale survey, greater than 20% shift in cells containing a 1C DNA content, indicative of a G1 phase arrest or dela PMID:11274415
- TPM2: overexpression, systematic mutation set, accumulation of cells with a 2C DNA content and an increased percentage of large-budded cells indica PMID:18617996
- TUB1 (alpha-tubulin TUB1): overexpression, classical genetics, 33.7% shift in cells containing a 2C DNA content; large-budded cells contain one nucleus in the moth PMID:11274415; overexpression, large-scale survey, greater than 20% shift in cells containing a 2C DNA content, indicative of a G2 or M phase arrest or PMID:11274415
- TUB2: overexpression, systematic mutation set, accumulation of cells with a 2C DNA content and an increased percentage of large-budded cells indica PMID:18617996
- UBI4: overexpression, classical genetics, overexpressing polyubiquitin alleviates the defect in nutrient-induced cell cycle arrest (increased  PMID:41248159
- UBP10: overexpression, classical genetics, reduced fraction of cells in the G1 phase and an increased fraction of mitotic cells PMID:30207830
- UBP14: overexpression, classical genetics, plasmid-based duplication of UBP14 exacerbates the defect in nutrient-induced cell cycle arrest (inc PMID:41248159
- UBP6 (ubiquitin-specific protease UBP6): overexpression, classical genetics, plasmid-based duplication of UBP6 alleviates the defect in nutrient-induced cell cycle arrest (incre PMID:41248159
- UBS1 (Ubs1p): overexpression, classical genetics, plasmid-based duplication of UBS1 alleviates the defect in nutrient-induced cell cycle arrest (incre PMID:41248159
- UBX4: overexpression, large-scale survey, greater than 3% shift in cells containing a 2C DNA content, indicative of a G2 or M phase arrest or  PMID:11274415
- UIP4: overexpression, large-scale survey, greater than 3% shift in cells containing a 1C DNA content, indicative of a G1 phase arrest or delay PMID:11274415
- ULP1: conditional, classical genetics, permissive temperature (24°C), accumulation of large-budded cells with a single nucleus, indicative of a G2/M phase defect PMID:15169880; overexpression, large-scale survey, greater than 5% shift in cells containing a 2C DNA content, indicative of a G2 or M phase arrest or  PMID:11274415
- VAS1: overexpression, systematic mutation set, accumulation of cells with a 2C DNA content and an increased percentage of large-budded cells indica PMID:18617996
- VTC4: overexpression, systematic mutation set, accumulation of cells with a 2C DNA content and an increased percentage of large-budded cells indica PMID:18617996
- WSC2 (Wsc2p): overexpression, systematic mutation set, accumulation of cells with a 2C DNA content and an increased percentage of large-budded cells indica PMID:18617996
- WWM1: overexpression, large-scale survey, greater than 20% shift in cells containing a 1C DNA content, indicative of a G1 phase arrest or dela PMID:11274415
- YAP1: overexpression, systematic mutation set, accumulation of cells with a 2C DNA content and an increased percentage of large-budded cells indica PMID:18617996
- YBR131C-A: overexpression, systematic mutation set, accumulation of cells with a 2C DNA content and an increased percentage of large-budded cells indica PMID:18617996
- YDL186W: overexpression, classical genetics, accumulation of 4C DNA content PMID:16455487
- YGR109W-A: overexpression, systematic mutation set, accumulation of cells with a 2C DNA content and an increased percentage of large-budded cells indica PMID:18617996
- YHR131C: overexpression, systematic mutation set, accumulation of cells with a 2C DNA content and an increased percentage of large-budded cells indica PMID:18617996
- YIR016W: overexpression, systematic mutation set, accumulation of cells with a 2C DNA content and an increased percentage of large-budded cells indica PMID:18617996
- YJL077W-A: overexpression, systematic mutation set, accumulation of cells with a 2C DNA content and an increased percentage of large-budded cells indica PMID:18617996
- YKE2: null, classical genetics, delay in onset of mitosis relative to bud emergence; large fraction of cells have a bud and a single PMID:19466415
- YLR123C: overexpression, systematic mutation set, accumulation of cells with a 2C DNA content and an increased percentage of large-budded cells indica PMID:18617996
- YML053C: overexpression, systematic mutation set, accumulation of cells with a 2C DNA content and an increased percentage of large-budded cells indica PMID:18617996
- YPL247C: overexpression, systematic mutation set, accumulation of cells with a 2C DNA content and an increased percentage of large-budded cells indica PMID:18617996
- YPR015C: overexpression, systematic mutation set, accumulation of cells with a 2C DNA content and an increased percentage of large-budded cells indica PMID:18617996
- YRA1 (RNA-binding protein YRA1): overexpression, large-scale survey, greater than 5% shift in cells containing a 1C DNA content, indicative of a G1 phase arrest or delay PMID:11274415
- YRB1: overexpression, large-scale survey, greater than 10% shift in cells containing a 1C DNA content, indicative of a G1 phase arrest or dela PMID:11274415
- ZDS1: overexpression, large-scale survey, greater than 10% shift in cells containing a 2C DNA content, indicative of a G2 or M phase arrest or PMID:11274415
- ZPR1: unspecified, classical genetics, cells are larger, grow in chain-like clusters and accumulate with 2N DNA content, consistent with G2 PMID:9852145

Further genes annotated to more specific terms (4):
MCA1, DDC1, YEH2, MFT1
